GOBP_ENDOPLASMIC_RETICULUM_TO_GOLGI_VESICLE_MEDIATED_TRANSPORT
Homo sapiens, MSigDB 2026.2.Hs, GO biological process

endoplasmic reticulum to Golgi vesicle-mediated transport

Exact source: GO:0006888

Members (132):
YIPF5, TFG, COPA, CRYZL2P-SEC16B, CTAGE8, PGAP1, BET1, SEC24A, RABGGTA, CUL3, IER3IP1, CTAGE4, MIA2, YKT6, TRAPPC8, CREB3L2, PPP6C, SEC24D, TRAPPC6A, MAPK15, SCAP, LMAN2, GOPC, TRAPPC5, ERGIC3,
TMED7, TMED10, CTAGE9, SHISA5, TRAPPC4, RINT1, COG3, COPB1, STX5, KLHL12, GOLT1B, TMED1, TRAPPC2B, TRAPPC10, ERP29, GBF1, LRRK2, RAB1C, YIPF7, PDCD6, TRAPPC12, SCFD1, USO1, TRAPPC6B, SEC23B,
SEC24C, RAB2A, CNIH4, CSNK1D, LMAN2L, TRAPPC1, VAPA, SURF4, TRIP11, GOLT1A, GLTP, LMAN1, SEC24B, GOLGA2, TRAPPC9, YIF1A, TRAPPC3, VCP, GOSR1, CTAGE6, GAS1, SEC23A, ZW10, HYOU1, SEC22C,
TMED6, RANGRF, TRAPPC3L, ARCN1, TRAPPC2, PREB, ARF4, SEC16A, ERGIC2, SEC31B, NRBP1, WHAMM, YIF1B, VAPB, RAB1B, SEC13, SEC22A, VTI1A, SEC16B, LMAN1L, CIDEB, SAR1A, YIPF6, TEX261, RNF139,
SEC23IP, MPPE1, SORL1, TMED3, RAB1A, STX18, ANK1, VAMP7, CD81, TRAPPC13, SEC31A, SEC22B, TMED5, TMED4, PEF1, RAB43, CTAGE1, SAR1B, TRAPPC2L, INSIG1, STEEP1, ACBD3, CTAGE15, TRAPPC11, STX17,
SPAST, TMED2, TBC1D20, MIA3, MCFD2, YIPF4, TMED9
